# inhibition of synaptogenesis defective

Organism: Caenorhabditis elegans
Source: WormBase phenotype annotations

The processes that inhibit the location or frequency of formation of synapses are downregulated resulting in the formation of synapses or synapse-like structures in areas of the neuron that are typically devoid of synapses in control animals.

Genes whose perturbation gives this phenotype (7):
- egl-20 (Protein Wnt): (allele) WBPaper00044349
- lin-44 (Abnormal cell lineage protein 44): (allele) WBPaper00032163
- rsy-1 (Arginine/serine-rich protein PNISR): (allele) WBPaper00032993
- unc-6 (Netrin unc-6): (allele) WBPaper00032163
- mig-1 (Frizzled-4): (allele) WBPaper00044349
- plx-1 (Sema domain-containing protein): (allele) WBPaper00044349
- lin-17 (Frizzled-4): (allele) WBPaper00032163

Identifier: WBPhenotype:0001798
Parent terms: is a synaptogenesis variant; is a neurite development variant
